Organism: Homo sapiens
Source: Harmonizome dataset TargetScan Predicted Conserved microRNA Targets
Set type: microRNA
Association: target gene-microRNA associations predicted using conserved miRNA seed sequences
Measurement: association by computational motif search

Genes (135):
- UBE2W (ubiquitin conjugating enzyme E2 W)
- ZNF512 (zinc finger protein 512)
- ARHGEF7 (Rho guanine nucleotide exchange factor 7)
- PMEPA1 (prostate transmembrane protein, androgen induced 1)
- NDUFB4 (NADH:ubiquinone oxidoreductase subunit B4)
- DUSP8 (dual specificity phosphatase 8)
- PMP22 (peripheral myelin protein 22)
- RASL11B (RAS like family 11 member B)
- CALML4 (calmodulin like 4)
- ACACA (acetyl-CoA carboxylase alpha)
- FOXD2 (forkhead box D2)
- CTTNBP2NL (CTTNBP2 N-terminal like)
- POFUT3 (protein O-fucosyltransferase 3)
- YIPF6 (Yip1 domain family member 6)
- ZNF436 (zinc finger protein 436)
- ZNF322 (zinc finger protein 322)
- OLFM1 (olfactomedin 1)
- UNC79 (unc-79 subunit of NALCN channel complex)
- RNF8 (ring finger protein 8)
- UBE2Q2 (ubiquitin conjugating enzyme E2 Q2)
- ACSL6 (acyl-CoA synthetase long chain family member 6)
- SAMD12 (sterile alpha motif domain containing 12)
- SCRN3 (secernin 3)
- ARX (aristaless related homeobox)
- SLC35F1 (solute carrier family 35 member F1)
- ZNF280B (zinc finger protein 280B)
- BACH1 (BTB domain and CNC homolog 1)
- MORF4L2 (mortality factor 4 like 2)
- POLR2J3 (RNA polymerase II subunit J3)
- DCP2 (decapping mRNA 2)
- HADHB (hydroxyacyl-CoA dehydrogenase trifunctional multienzyme complex subunit beta)
- DDX5 (DEAD-box helicase 5)
- ZNF474 (zinc finger protein 474)
- ABCA1 (ATP binding cassette subfamily A member 1)
- BCL11A (BCL11 transcription factor A)
- ZIC4 (Zic family zinc finger 4)
- REPS2 (RALBP1 associated Eps domain containing 2)
- LRIG1 (leucine rich repeats and immunoglobulin like domains 1)
- MAP3K12 (mitogen-activated protein kinase kinase kinase 12)
- KRAS (KRas proto-oncogene, GTPase)
- BAGE3 (BAGE family member 3)
- BAGE2 (BAGE family member 2 (pseudogene))
- SP2 (Sp2 transcription factor)
- JAG1 (jagged canonical Notch ligand 1)
- ALG9 (ALG9 alpha-1,2-mannosyltransferase)
- SNX9 (sorting nexin 9)
- PTPRO (protein tyrosine phosphatase receptor type O)
- SYT2 (synaptotagmin 2)
- RC3H1 (ring finger and CCCH-type domains 1)
- SOS1 (SOS Ras/Rac guanine nucleotide exchange factor 1)
- CD24 (CD24 molecule)
- CCSAP (centriole, cilia and spindle associated protein)
- GRIA2 (glutamate ionotropic receptor AMPA type subunit 2)
- ARHGAP24 (Rho GTPase activating protein 24)
- NEFL (neurofilament light chain)
- LGI3 (leucine rich repeat LGI family member 3)
- PLEKHH2 (pleckstrin homology, MyTH4 and FERM domain containing H2)
- ADAM19 (ADAM metallopeptidase domain 19)
- ANKS1A (ankyrin repeat and sterile alpha motif domain containing 1A)
- BAGE5 (BAGE family member 5)
- BAGE4 (BAGE family member 4)
- IRS2 (insulin receptor substrate 2)
- SRSF1 (serine and arginine rich splicing factor 1)
- SREBF1 (sterol regulatory element binding transcription factor 1)
- LPIN1 (lipin 1)
- DCLK1 (doublecortin like kinase 1)
- TLK2 (tousled like kinase 2)
- SLC12A5 (solute carrier family 12 member 5)
- UQCRB (ubiquinol-cytochrome c reductase binding protein)
- ROBO2 (roundabout guidance receptor 2)
- CHMP4C (charged multivesicular body protein 4C)
- PDPK1 (3-phosphoinositide dependent protein kinase 1)
- KCNC4 (potassium voltage-gated channel subfamily C member 4)
- CDK5R1 (cyclin dependent kinase 5 regulatory subunit 1)
- AGGF1 (angiogenic factor with G-patch and FHA domains 1)
- TCEAL8 (transcription elongation factor A like 8)
- NFASC (neurofascin)
- HACE1 (HECT domain and ankyrin repeat containing E3 ubiquitin protein ligase 1)
- STK35 (serine/threonine kinase 35)
- C6orf62 (chromosome 6 open reading frame 62)
- ADD1 (adducin 1)
- SESN3 (sestrin 3)
- ST18 (ST18 C2H2C-type zinc finger transcription factor)
- PAM (peptidylglycine alpha-amidating monooxygenase)
- CYLD (CYLD lysine 63 deubiquitinase)
- REV3L (REV3 like, DNA directed polymerase zeta catalytic subunit)
- INO80D (INO80 complex subunit D)
- ARFGEF3 (ARFGEF family member 3)
- TMEM87A (transmembrane protein 87A)
- EIF1 (eukaryotic translation initiation factor 1)
- PIK3R1 (phosphoinositide-3-kinase regulatory subunit 1)
- PTPRJ (protein tyrosine phosphatase receptor type J)
- ADAMTS6 (ADAM metallopeptidase with thrombospondin type 1 motif 6)
- PDXDC1 (pyridoxal dependent decarboxylase domain containing 1)
- NFAT5 (nuclear factor of activated T cells 5)
- CD2AP (CD2 associated protein)
- TMEM47 (transmembrane protein 47)
- SGMS2 (sphingomyelin synthase 2)
- SLC24A4 (solute carrier family 24 member 4)
- SCN9A (sodium voltage-gated channel alpha subunit 9)
- TENT4B (terminal nucleotidyltransferase 4B)
- AGFG2 (ArfGAP with FG repeats 2)
- ZFYVE28 (zinc finger FYVE-type containing 28)
- CACNA1C (calcium voltage-gated channel subunit alpha1 C)
- MYOCD (myocardin)
- HMGCS1 (3-hydroxy-3-methylglutaryl-CoA synthase 1)
- AUTS2 (activator of transcription and developmental regulator AUTS2)
- DIP2B (DIP2 acetate--CoA ligase B (putative))
- BSN (bassoon presynaptic cytomatrix protein)
- SH3KBP1 (SH3 domain containing kinase binding protein 1)
- CREB1 (cAMP responsive element binding protein 1)
- PDE4D (phosphodiesterase 4D)
- XPR1 (xenotropic and polytropic retrovirus receptor 1)
- NIPBL (NIPBL cohesin loading factor)
- MCTP2 (multiple C2 and transmembrane domain containing 2)
- SEPTIN6 (septin 6)
- MSRB3 (methionine sulfoxide reductase B3)
- N4BP2 (NEDD4 binding protein 2)
- SHANK2 (SH3 and multiple ankyrin repeat domains 2)
- CPEB4 (cytoplasmic polyadenylation element binding protein 4)
- PRKCA (protein kinase C alpha)
- CASK (calcium/calmodulin dependent serine protein kinase)
- DLG3 (discs large MAGUK scaffold protein 3)
- UNKL (unk like zinc finger)
- PIP4K2A (phosphatidylinositol-5-phosphate 4-kinase type 2 alpha)
- CDK16 (cyclin dependent kinase 16)
- TFRC (transferrin receptor)
- MBNL3 (muscleblind like splicing regulator 3)
- LRP6 (LDL receptor related protein 6)
- PURB (purine rich element binding protein B)
- SETD7 (SET domain containing 7, histone lysine methyltransferase)
- SERTAD2 (SERTA domain containing 2)
- ZBTB43 (zinc finger and BTB domain containing 43)
- ONECUT2 (one cut homeobox 2)
- NFIX (nuclear factor I X)

Gene list: hsa-miR-4317
Link: http://www.targetscan.org/cgi-bin/targetscan/vert_70/targetscan.cgi?mirg=hsa-miR-4317
